Organism: Candidozyma auris
Source: Gene Ontology annotations
Aspect: molecular function
Evidence codes: IEA electronic annotation

Genes annotated directly (1):
- B9J08_004850: enables, IEA

GO term: membrane protein dislocase activity
The activity of removing a protein from a membrane, by binding to a transmembrane helical fragment of a tail-anchored protein and releasing it from the the hydrophobic region of one or both lipid bilayers. The reaction is driven by ATP hydrolysis.
Identifier: GO:0140567
Parent terms: is a protein carrier activity; is a ATP-dependent activity
